Organism: Schizosaccharomyces pombe
Source: PomBase single-locus phenotype annotations

Genes whose perturbation gives this phenotype (1):
- sad1 (protein Sad1): sad1.2 (amino_acid_mutation, Not assayed or wild type, microscopy) PMID:27889481

Phenotype: abnormal meiotic centromere clustering with centromeres dissociated from spindle pole body
A cellular process phenotype in which centromere clustering is abnormal during one or both meiotic nuclear divisions, such that centromeres dissociate from the spindle pole body, but do not cluster with each other.
Identifier: FYPO:0005640
Synonyms: abnormal centromere clustering during meiosis with centromeres dissociated from spindle pole body; abnormal centromere clustering with centromeres dissociated from spindle pole body during meiosis; abnormal meiotic centromere clustering with centromeres dissociated from SPB
Parent terms: is a abnormal meiotic centromere clustering
